prostate cancer (part 2 of 2)
Homo sapiens, Rat Genome Database disease ontology annotations

A male reproductive organ cancer that is located in the prostate.

Identifier: DOID:10283
Synonyms: cancer of prostate; cancer of the prostate; malignant tumor of prostate; malignant tumor of the prostate; prostate cancers; prostatic cancer
Parent terms: is a male reproductive organ cancer; is a Prostatic Neoplasms
Child terms with annotated genes: prostate carcinoma (146); prostate malignant phyllodes tumor (1); Prostate Cancer, Somatic (5); Prostate Cancer/Brain Cancer Susceptibility (1); Familial Prostate Cancer (642)
Further genes annotated only to more specific terms: 678
Evidence codes: HEP high-throughput expression pattern; IAGP association of genotype and phenotype; IDA direct assay; IEP expression pattern; IGI genetic interaction; IMP mutant phenotype; ISO sequence orthology; ISS sequence or structural similarity

Genes annotated directly, continued:
- MAP3K7: IAGP PMID:17785553
- MAPK10: IAGP from ClinVar; IAGP from ClinVar PMID:23265383
- MAPK7 (mitogen-activated protein kinase 7): IEP PMID:18071319
- MAPT: IAGP from ClinVar; IAGP from ClinVar PMID:23265383
- MDP1: IAGP from ClinVar PMID:23265383
- MED1 (mediator complex subunit 1): IAGP from ClinVar; IAGP from ClinVar PMID:23265383
- MIR126: IEP PMID:26677064
- MIR152: disease progression, IEP PMID:29723452
- MIR155: severity, IEP PMID:29630104
- MIR20A: IEP PMID:27650539
- MIR615: IEP PMID:29471894 | ameliorates, IDA PMID:29471894
- MMP13: disease progression, IEP PMID:15517230
- MMP15: disease progression, IEP PMID:15928670
- MMP2: disease progression, IEP PMID:18329693
- MMP7: ISO PMID:15894268
- MRPL46: IAGP from ClinVar; IAGP from ClinVar PMID:23265383
- MSH2: disease progression, IEP PMID:16217293
- MSH6: IAGP from ClinVar PMID:25741868
- MSR1: susceptibility, IAGP PMID:17903305
- MT-ND1: IAGP from ClinVar PMID:25741868
- MTBP: IAGP from ClinVar; IAGP from ClinVar PMID:23265383
- MTHFR: IAGP from ClinVar; IAGP from ClinVar PMID:23265383
- MTOR: treatment, IDA PMID:23094058
- MUC1: severity, IEP PMID:16475027
- MUC17: IAGP from ClinVar; IAGP from ClinVar PMID:23265383
- MUC6: IAGP from ClinVar; IAGP from ClinVar PMID:23265383
- MX1: susceptibility, IAGP PMID:23438650
- MXI1: IAGP from ClinVar; IAGP from OMIM; IAGP PMID:7773287
- MXRA5: IAGP from ClinVar; IAGP from ClinVar PMID:23265383
- MYC: severity, IEP PMID:20140016 | susceptibility, IAGP PMID:18483343
- MYCBP2: IAGP from ClinVar; IAGP from ClinVar PMID:23265383 | disease progression, IEP PMID:26408707
- MYH3: IAGP from ClinVar PMID:23265383; IAGP from ClinVar PMID:25741868
- MYH8 (myosin heavy chain 8): IAGP from ClinVar PMID:23265383
- MYHAS: IAGP from ClinVar PMID:23265383
- MYLK: IAGP from ClinVar; IAGP from ClinVar PMID:23265383
- MYO16: IAGP from ClinVar; IAGP from ClinVar PMID:23265383
- MYO1A: IAGP from ClinVar; IAGP from ClinVar PMID:23265383
- MYO6: IEP PMID:18543251
- MYOCD: IAGP from ClinVar PMID:23265383
- MYOT: IAGP from ClinVar PMID:23265383
- MYRF: IAGP from ClinVar; IAGP from ClinVar PMID:23265383
- NAPB: IAGP from ClinVar; IAGP from ClinVar PMID:23265383
- NAT1: susceptibility, IAGP PMID:12355549
- NAT2: susceptibility, IAGP PMID:12355549
- NBN: IAGP from ClinVar PMID:23265383; IAGP from ClinVar PMID:25741868 | susceptibility, IAGP PMID:14973119
- NCOA1: disease progression, IEP PMID:14871982
- NCOA2: IEP PMID:20166126
- NCOA3: IEP PMID:20166126
- NCOA4 (nuclear receptor coactivator 4): IEP PMID:12368219 | severity, IEP PMID:15166229
- NECAP2: IAGP from ClinVar; IAGP from ClinVar PMID:23265383
- NEDD8-MDP1 (NEDD8-MDP1 readthrough): IAGP from ClinVar PMID:23265383
- NEK9: IAGP from ClinVar; IAGP from ClinVar PMID:23265383
- NELFCD: disease progression, IEP PMID:19945309
- NELL1: IAGP from ClinVar; IAGP from ClinVar PMID:23265383
- NETO2: IAGP from ClinVar; IAGP from ClinVar PMID:23265383
- NFKB1: susceptibility, IAGP PMID:26068031; IAGP PMID:26788504 | treatment, IAGP PMID:28797847
- NFKBIA: IAGP from ClinVar; IEP PMID:28041912 | disease progression, IDA PMID:23093296 | susceptibility, IAGP PMID:26068031
- NHS: IAGP from ClinVar PMID:28492532
- NKAIN2: IEP PMID:27588475
- NLRP1: IAGP from ClinVar PMID:23265383; IAGP from ClinVar PMID:28492532
- NMD3: IAGP from ClinVar; IAGP from ClinVar PMID:23265383
- NOS3 (nitric oxide synthase 3): disease progression, IAGP PMID:16458450
- NOTCH3: IAGP from ClinVar PMID:15364702
- NR3C1: IAGP from ClinVar; IAGP from ClinVar PMID:23265383
- NRAS: disease progression, IEP PMID:18334737
- NTN4: IAGP from ClinVar; IAGP from ClinVar PMID:23265383
- NWD1: IAGP from ClinVar; IAGP from ClinVar PMID:23265383
- OGG1: susceptibility, IAGP PMID:19914098; IAGP PMID:24649009
- OLA1: IAGP from ClinVar; IAGP from ClinVar PMID:23265383
- OLFML3: IAGP from ClinVar; IAGP from ClinVar PMID:23265383
- OR14A16: IAGP from ClinVar; IAGP from ClinVar PMID:23265383
- OR2T1: IAGP from ClinVar; IAGP from ClinVar PMID:23265383
- OR2Z1: IAGP from ClinVar; IAGP from ClinVar PMID:23265383
- OR4C12: IAGP from ClinVar; IAGP from ClinVar PMID:23265383
- OR5AC2: IAGP from ClinVar; IAGP from ClinVar PMID:23265383
- OR5L1 (olfactory receptor family 5 subfamily L member 1): IAGP from ClinVar; IAGP from ClinVar PMID:23265383
- OR6K2: IAGP from ClinVar; IAGP from ClinVar PMID:23265383
- OR8K3: IAGP from ClinVar; IAGP from ClinVar PMID:23265383
- PALM2AKAP2: IAGP from ClinVar; IAGP from ClinVar PMID:23265383
- PARD3: IAGP from ClinVar; IAGP from ClinVar PMID:23265383
- PCDHA1: IAGP from ClinVar PMID:23265383
- PCDHA10: IAGP from ClinVar PMID:23265383
- PCDHA2: IAGP from ClinVar PMID:23265383
- PCDHA3: IAGP from ClinVar PMID:23265383
- PCDHA4: IAGP from ClinVar PMID:23265383
- PCDHA5 (protocadherin alpha 5): IAGP from ClinVar PMID:23265383
- PCDHA6: IAGP from ClinVar PMID:23265383
- PCDHA7 (protocadherin alpha 7): IAGP from ClinVar PMID:23265383
- PCDHA8: IAGP from ClinVar PMID:23265383
- PCDHA9 (protocadherin alpha 9): IAGP from ClinVar PMID:23265383
- PCDHA@: IAGP from ClinVar PMID:23265383
- PCDHB1: IAGP from ClinVar PMID:23265383
- PCDHB1-AS1: IAGP from ClinVar PMID:23265383
- PCDHB@: IAGP from ClinVar PMID:23265383
- PCNX1 (pecanex 1): IAGP from ClinVar; IAGP from ClinVar PMID:23265383
- PDE1C: IAGP from ClinVar; IAGP from ClinVar PMID:23265383
- PDE6B: IAGP from ClinVar; IAGP from ClinVar PMID:23265383
- PDE7B (phosphodiesterase 7B): IAGP from ClinVar; IAGP from ClinVar PMID:23265383
- PDGFRB: ISO PMID:17854058
- PDP2: IAGP from ClinVar; IAGP from ClinVar PMID:23265383
- PDPK1: treatment, IMP PMID:26294745
- PEBP1: IMP PMID:18722266
- PGPEP1: IAGP from ClinVar; IAGP from ClinVar PMID:23265383
- PHF2: IAGP from ClinVar; IAGP from ClinVar PMID:23265383
- PHF8: IEP PMID:22120715
- PHLPP1: disease progression, IEP PMID:18336616
- PIGH: IAGP from ClinVar PMID:23265383
- PIK3CA: IAGP from ClinVar PMID:17376864
- PIK3CB: disease progression, IEP PMID:18372911 | treatment, IMP PMID:20103642
- PIK3R1: IAGP from ClinVar; IAGP from ClinVar PMID:23265383 | disease progression, IEP PMID:18336616
- PIK3R2: IEP PMID:26677064
- PKD2L1: IAGP from ClinVar; IAGP from ClinVar PMID:23265383
- PKD2L2-DT: IAGP from ClinVar PMID:23265383
- PKHD1: IAGP from ClinVar PMID:23265383
- PLAU: severity, IEP PMID:10024688
- PLB1: IAGP from ClinVar; IAGP from ClinVar PMID:23265383
- PLCB4: IAGP from ClinVar; IAGP from ClinVar PMID:23265383
- PLEKHA4: IAGP from ClinVar; IAGP from ClinVar PMID:23265383
- PLEKHG1: IAGP from ClinVar; IAGP from ClinVar PMID:23265383
- PLEKHG4B: IAGP from ClinVar; IAGP from ClinVar PMID:23265383
- PMEPA1: disease progression, IEP PMID:12907594
- PMS2: disease progression, IEP PMID:19124481
- PNLIPRP1: IEP PMID:11384102
- PODN: IAGP from ClinVar; IAGP from ClinVar PMID:23265383
- POLE: IAGP from ClinVar PMID:26467025
- POLK (DNA polymerase kappa): IAGP from ClinVar PMID:25741868; IAGP from ClinVar PMID:26046662
- POLN: IAGP from ClinVar; IAGP from ClinVar PMID:23265383
- PON1: IEP PMID:23768700
- PPP1R3C: IAGP from ClinVar; IAGP from ClinVar PMID:23265383
- PPP2CA: IAGP from ClinVar; IEP PMID:18336616
- PPP2R5C: IAGP from ClinVar; IAGP from ClinVar PMID:23265383
- PPP6R2: IAGP from ClinVar; IAGP from ClinVar PMID:23265383
- PPRC1: IAGP from ClinVar; IAGP from ClinVar PMID:23265383
- PREX1: IEP PMID:19305425
- PREX2: IAGP from ClinVar; IAGP from ClinVar PMID:23265383
- PRKD1: IAGP from ClinVar; IAGP from ClinVar PMID:23265383
- PRPH2: IAGP from ClinVar; IAGP from ClinVar PMID:23265383
- PRSS22: IAGP from ClinVar; IAGP from ClinVar PMID:23265383
- PSMC1: IAGP from ClinVar; IAGP from ClinVar PMID:23265383
- PTEN: IAGP from OMIM; IAGP from ClinVar PMID:10234502; IAGP from ClinVar PMID:10866302; 9 more | disease progression, IAGP PMID:17700571; IEP PMID:18336616
- PTGS2 (prostaglandin-endoperoxide synthase 2): susceptibility, IAGP PMID:26788504
- PTK2: IEP PMID:12242727
- PTK2B: severity, IEP PMID:11204274
- PTPN21: IAGP from ClinVar; IAGP from ClinVar PMID:23265383
- PTPN3: IAGP from ClinVar; IAGP from ClinVar PMID:23265383
- PTPRD (protein tyrosine phosphatase receptor type D): IAGP from ClinVar; IAGP from ClinVar PMID:23265383
- PTPRN2: IAGP from ClinVar; IAGP from ClinVar PMID:23265383
- PYCR3: IAGP from ClinVar; IAGP from ClinVar PMID:23265383
- PYHIN1: IAGP from ClinVar; IAGP from ClinVar PMID:23265383
- RAB11FIP4: IAGP from ClinVar; IAGP from ClinVar PMID:23265383
- RAB33A: IAGP from ClinVar PMID:23265383
- RAC2: IAGP from ClinVar; IAGP from ClinVar PMID:23265383
- RAD51C: IAGP from ClinVar PMID:20400964
- RAF1: disease progression, IEP PMID:15666389
- RAPH1: IAGP from ClinVar; IAGP from ClinVar PMID:23265383
- RASAL2: IAGP from ClinVar; IAGP from ClinVar PMID:23265383
- RASSF1: disease progression, IDA PMID:17960617
- RB1: IAGP PMID:18383208
- RBAK: IAGP from ClinVar PMID:23265383
- RBAK-RBAKDN: IAGP from ClinVar PMID:23265383
- RERGL: IAGP from ClinVar; IAGP from ClinVar PMID:23265383
- RHOBTB2: IAGP from ClinVar; IAGP from ClinVar PMID:23265383
- RIPOR3: IAGP from ClinVar; IAGP from ClinVar PMID:23265383
- RLIM: IAGP from ClinVar; IAGP from ClinVar PMID:23265383
- RNASEL: IAGP PMID:12415269; IAGP PMID:15040862; IAGP from ClinVar PMID:25741868
- RPL10L: IAGP from ClinVar; IAGP from ClinVar PMID:23265383
- RPS6KC1: IAGP from ClinVar; IAGP from ClinVar PMID:23265383
- RPUSD1: IAGP from ClinVar; IAGP from ClinVar PMID:23265383
- RTEL1: susceptibility, IAGP PMID:31762827
- RUBCNL: IAGP from ClinVar; IAGP from ClinVar PMID:23265383
- S100A3: IAGP from ClinVar PMID:23265383
- SAFB2 (scaffold attachment factor B2): IAGP from ClinVar; IAGP from ClinVar PMID:23265383
- SBNO1: IAGP from ClinVar; IAGP from ClinVar PMID:23265383
- SCNN1A: IAGP from ClinVar; IAGP from ClinVar PMID:23265383
- SCRN1: IAGP from ClinVar; IAGP from ClinVar PMID:23265383
- SCUBE3: IAGP from ClinVar; IAGP from ClinVar PMID:23265383
- SDHC: IAGP from ClinVar PMID:25741868
- SDK1: IAGP from ClinVar; IAGP from ClinVar PMID:23265383
- SERPINB4: IAGP from ClinVar; IAGP from ClinVar PMID:23265383
- SETD5 (SET domain containing 5): IAGP from ClinVar PMID:24680889 | severity, IEP PMID:30616239
- SETDB1: IEP PMID:24556744
- SEZ6L: IAGP from ClinVar; IAGP from ClinVar PMID:23265383
- SF3B3: IAGP from ClinVar; IAGP from ClinVar PMID:23265383
- SGK3: IAGP from ClinVar PMID:23265383
- SHCBP1L: IAGP from ClinVar; IAGP from ClinVar PMID:23265383
- SI: IAGP from ClinVar; IAGP from ClinVar PMID:23265383
- SIRT1: disease progression, IEP PMID:23038275
- SKIC3: IAGP from ClinVar; IAGP from ClinVar PMID:23265383
- SKIL: IAGP from ClinVar; IAGP from ClinVar PMID:23265383
- SKP2: disease progression, IEP PMID:19450994
- SLC13A3: IAGP from ClinVar PMID:23265383; IAGP from ClinVar PMID:25741868
- SLC16A2: IAGP from ClinVar; IAGP from ClinVar PMID:23265383
- SLC25A22: IAGP from ClinVar; IAGP from ClinVar PMID:23265383
- SLC25A32: IAGP from ClinVar PMID:28492532
- SLC25A47: IAGP from ClinVar; IAGP from ClinVar PMID:23265383
- SLC2A4RG: IAGP from ClinVar; IAGP from ClinVar PMID:23265383
- SLC34A1: IAGP from ClinVar; IAGP from ClinVar PMID:23265383
- SLC35C1: IAGP from ClinVar; IAGP from ClinVar PMID:23265383
- SLC35G1: IAGP from ClinVar; IAGP from ClinVar PMID:23265383
- SLC46A3: IAGP from ClinVar; IAGP from ClinVar PMID:23265383
- SLC5A2: IAGP from ClinVar PMID:23265383; IAGP from ClinVar PMID:25741868
- SLC5A7: IAGP from ClinVar; IAGP from ClinVar PMID:23265383
- SLC6A9: IAGP from ClinVar PMID:23265383; IAGP from ClinVar PMID:28492532
- SLC8A3: IAGP from ClinVar; IAGP from ClinVar PMID:23265383
- SLCO1B3: disease progression, IEP PMID:21625523
- SMAD3: disease progression, IEP PMID:17908958
- SMAD9: IEP PMID:15042598
- SMARCA2: disease progression, IEP PMID:17075831
- SMARCA4: disease progression, IEP PMID:17075831
- SMUG1: IAGP from ClinVar; IAGP from ClinVar PMID:23265383
- SNRPE: severity, IEP PMID:22740892
- SORBS1: IAGP from ClinVar; IAGP from ClinVar PMID:23265383
- SORCS1: IAGP from ClinVar; IAGP from ClinVar PMID:23265383
- SOS1: IEP PMID:19724911
- SOX9: IAGP from ClinVar; IAGP from ClinVar PMID:23265383
- SPATA18: IAGP from ClinVar; IAGP from ClinVar PMID:23265383
- SPECC1L (sperm antigen with calponin homology and coiled-coil domains 1 like): IAGP from ClinVar PMID:23265383
- SPECC1L-ADORA2A: IAGP from ClinVar PMID:23265383
- SPINK1: severity, IEP PMID:17306443
- SPOP: IAGP from ClinVar; IAGP from ClinVar PMID:23265383; IAGP from ClinVar PMID:24508459; 2 more
- SRC (SRC proto-oncogene, non-receptor tyrosine kinase): disease progression, IDA PMID:19447874
- SRD5A1: IMP PMID:16818707; ISO PMID:16818707 | disease progression, IEP PMID:17720776
- SRD5A2: IEP PMID:12949937 | susceptibility, IAGP PMID:10501358
- SREBF2: IDA PMID:15026365 | disease progression, IEP PMID:15026365
- SSBP2: IAGP from ClinVar; IAGP from ClinVar PMID:23265383
- ST8SIA6 (ST8 alpha-N-acetyl-neuraminide alpha-2,8-sialyltransferase 6): IAGP from ClinVar; IAGP from ClinVar PMID:23265383
- STAT3 (signal transducer and activator of transcription 3): treatment, IMP PMID:15374974
- STAT5A: disease progression, IEP PMID:23660011
- STAT6: disease progression, IEP PMID:17705178
- STK11: IAGP from ClinVar PMID:25741868
- STX8: IAGP from ClinVar; IAGP from ClinVar PMID:23265383
- STXBP1: IAGP from ClinVar; IAGP from ClinVar PMID:23265383
- SUFU: IAGP from ClinVar PMID:23265383; IAGP from ClinVar PMID:28492532
- SULT1A1: IAGP PMID:14973106
- SULT2A1: severity, IAGP PMID:22542949
- SV2B: IAGP from ClinVar; IAGP from ClinVar PMID:23265383
- SYCP2: IAGP from ClinVar; IAGP from ClinVar PMID:23265383
- SYNGR1 (synaptogyrin 1): IAGP from ClinVar; IAGP from ClinVar PMID:23265383
- TCF3: severity, IEP PMID:22564737
- TCF7: severity, IEP PMID:28220803
- TCF7L2 (transcription factor 7 like 2): IAGP PMID:24961829 | disease progression, IAGP PMID:25678841
- TERC: IAGP PMID:14614009
- TERT (telomerase reverse transcriptase): IEP PMID:17108213
- TEX14: IAGP from ClinVar; IAGP from ClinVar PMID:23265383
- TF: IAGP from ClinVar; IAGP from ClinVar PMID:23265383
- TFF1: IEP PMID:10458410 | disease progression, IEP PMID:16467092
- TFF2: disease progression, IEP PMID:16467092
- TFF3: disease progression, IEP PMID:16467092
- TFRC: IEP PMID:15514585
- TG: IAGP from ClinVar; IAGP from ClinVar PMID:23265383
- TGFB1: IEP PMID:1289674
- TGFBR3 (transforming growth factor beta receptor 3): IAGP from ClinVar; IAGP from ClinVar PMID:23265383
- THBS1: ISO PMID:16076702
- THBS3: IAGP from ClinVar PMID:23265383
- THBS3-AS1: IAGP from ClinVar PMID:23265383
- THRB (thyroid hormone receptor beta): IAGP PMID:18336598
- TIMP2 (TIMP metallopeptidase inhibitor 2): IEP PMID:17325663 | disease progression, IEP PMID:18329693
- TIMP3 (TIMP metallopeptidase inhibitor 3): disease progression, IEP PMID:15928670
- TLE5: IEP PMID:28178391
- TLR2: susceptibility, IAGP PMID:22311043
- TMCO5A: IAGP from ClinVar; IAGP from ClinVar PMID:23265383
- TMEFF2: IMP PMID:15299075 | disease progression, IEP PMID:16500022
- TMEM147-AS1: IAGP from ClinVar PMID:23265383
- TMEM183A (transmembrane protein 183A): IAGP from ClinVar; IAGP from ClinVar PMID:23265383
- TMEM230: IAGP from ClinVar; IAGP from ClinVar PMID:23265383
- TMEM94: IAGP from ClinVar; IAGP from ClinVar PMID:23265383
- TNF: IDA PMID:19851870
- TNFRSF8 (TNF receptor superfamily member 8): IAGP from ClinVar; IAGP from ClinVar PMID:23265383
- TOP2A: IEP PMID:18347174
- TOPORS: IAGP from ClinVar; IAGP from ClinVar PMID:23265383
- TP53: IAGP from ClinVar PMID:10864200; IAGP from ClinVar PMID:11222779; IAGP from ClinVar PMID:12826609 | disease progression, IAGP PMID:18225585
- TP63 (tumor protein p63): IAGP from ClinVar PMID:23265383; IAGP from ClinVar PMID:28492532
- TP73: IEP PMID:15492805
- TRIM28 (tripartite motif containing 28): IAGP from ClinVar; IAGP from ClinVar PMID:23265383
- TRIM34: IAGP from ClinVar PMID:23265383
- TRIM5: IAGP from ClinVar PMID:23265383
- TRIML1: IAGP from ClinVar; IAGP from ClinVar PMID:23265383
- TRIP12 (thyroid hormone receptor interactor 12): IAGP from ClinVar; IAGP from ClinVar PMID:23265383
- TRPC1: IAGP from ClinVar; IAGP from ClinVar PMID:23265383
- TRPC4: IAGP from ClinVar; IAGP from ClinVar PMID:23265383
- TRPM3: IAGP from ClinVar; IAGP from ClinVar PMID:23265383
- TRRAP: IAGP from ClinVar; IAGP from ClinVar PMID:23265383
- TSG101 (tumor susceptibility 101): IDA PMID:9444960
- TSHZ3: IAGP from ClinVar; IAGP from ClinVar PMID:23265383
- TSNAXIP1: IAGP from ClinVar; IAGP from ClinVar PMID:23265383
- TSPAN5 (tetraspanin 5): IAGP from ClinVar; IAGP from ClinVar PMID:23265383
- TSPY1: IAGP PMID:16618725
- ULK2: IAGP from ClinVar; IAGP from ClinVar PMID:23265383
- URB2: IAGP from ClinVar; IAGP from ClinVar PMID:23265383
- USF2 (upstream transcription factor 2, c-fos interacting): IAGP from ClinVar; IAGP from ClinVar PMID:23265383
- USH2A: IAGP from ClinVar PMID:23265383
- USH2A-AS2: IAGP from ClinVar PMID:23265383
- USP48: IAGP from ClinVar; IAGP from ClinVar PMID:23265383
- VCAN: IAGP from ClinVar PMID:23265383
- VCAN-AS1: IAGP from ClinVar PMID:23265383
- VDAC1: IAGP PMID:28977864
- VDR: susceptibility, IAGP PMID:19255064
- VEGFA: IMP PMID:19576799
- VHL: IAGP from ClinVar PMID:20952280
- WDFY3: IAGP from ClinVar; IAGP from ClinVar PMID:23265383
- WDFY3-AS1: IAGP from ClinVar PMID:23265383
- WDR49: IAGP from ClinVar; IAGP from ClinVar PMID:23265383
- WFDC1: IEP PMID:15305342 | disease progression, IEP PMID:15305341
- WIF1: IEP PMID:14517837
- WNT2 (Wnt family member 2): IEP PMID:14517837
- XIAP: IMP PMID:19415464 | disease progression, IEP PMID:17947468
- XRCC1: susceptibility, IAGP PMID:17491266
- YTHDC2: IAGP from ClinVar; IAGP from ClinVar PMID:23265383
- ZFHX3 (zinc finger homeobox 3): IAGP from OMIM | susceptibility, IAGP PMID:15750593; IAGP PMID:16637072
- ZKSCAN1: IAGP from ClinVar; IAGP from ClinVar PMID:23265383
- ZMAT3: IAGP from ClinVar; IAGP from ClinVar PMID:23265383
- ZNF100: IAGP from ClinVar; IAGP from ClinVar PMID:23265383
- ZNF136: IAGP from ClinVar; IAGP from ClinVar PMID:23265383
- ZNF184: IAGP from ClinVar; IAGP from ClinVar PMID:23265383
- ZNF224: IAGP from ClinVar PMID:23265383
- ZNF225-AS1 (ZNF225 and ZNF224 antisense RNA 1): IAGP from ClinVar PMID:23265383
- ZNF287: IAGP from ClinVar; IAGP from ClinVar PMID:23265383
- ZNF304: IAGP from ClinVar; IAGP from ClinVar PMID:23265383
- ZNF419 (zinc finger protein 419): IAGP from ClinVar; IAGP from ClinVar PMID:23265383
- ZNF431: IAGP from ClinVar; IAGP from ClinVar PMID:23265383
- ZNF48: IAGP from ClinVar; IAGP from ClinVar PMID:23265383
- ZNF534: IAGP from ClinVar; IAGP from ClinVar PMID:23265383
- ZNF560 (zinc finger protein 560): IAGP from ClinVar; IAGP from ClinVar PMID:23265383
- ZNF717: IAGP from ClinVar PMID:23265383; IAGP from ClinVar PMID:25741868
- ZNF772: IAGP from ClinVar; IAGP from ClinVar PMID:23265383
- ZNF776: IAGP from ClinVar; IAGP from ClinVar PMID:23265383
- ZP4: IAGP from ClinVar; IAGP from ClinVar PMID:23265383
- ZSCAN2: IAGP from ClinVar; IAGP from ClinVar PMID:23265383

Genes annotated directly: IAGP from ClinVar (61):
ABTB3, ALDH9A1, ANKRD12, ARHGEF40, CATSPERT, CD2, CHD2, CHIC1, COL24A1, CTTNBP2, DDX50, DDX60, DDX60L, DHDH, DOCK2, DOCK5, E2F1, ELOVL5, EMILIN1, EPSTI1, FBXL5, GET3, GRID1, HEPACAM2, KNTC1,
KPRP, LCOR, LMLN, LRP1, MAMLD1, MCC, MTNAP1, MYO18A, OIT3, OR1S2, OXA1L, PAK4, PDE3A, PDK4, PIK3CG, PITX2, PPIP5K2, RAPGEFL1, RCC2, RUNDC1, SACK1C, SERPINB13, SGSM2, SIGLEC6, SLC30A2,
SMARCC2, TAOK3, TUBB3, UMODL1, UNC79, USP28, UVRAG, VKORC1L1, VNN2, WWC3, ZDHHC8

Genes annotated directly: ISS from MouseDO (4):
- KRAS (KRas proto-oncogene, GTPase)
- MSMB (microseminoprotein beta)
- NKX3-1 (NK3 homeobox 1)
- TGFBR2 (transforming growth factor beta receptor 2)

Shown not to apply (9):
- SMARCA4 : no association, IDA PMID:12684665
- SULT2A1 : no association, IAGP PMID:16617014
- FGFR2 : no association, IAGP PMID:11069376
- COMT : no association, IAGP PMID:17507624
- BRCA1 : no association, IAGP PMID:10398279
- NFKBIA : no association, IAGP PMID:26068031; IAGP PMID:26834482
- AR : no association, IAGP PMID:15479493
- SULT1A1 : no association, IAGP PMID:18368507
- IGFBP3 : no association, IAGP PMID:15006930
